Set: clathrin coat of endocytic vesicle
Species: Homo sapiens
Database: Harmonizome dataset GO Cellular Component Annotations 2023
Description: A clathrin coat found on an endocytic vesicle. (Gene Ontology, GO_0030128)
Link: http://amigo.geneontology.org/amigo/term/GO:0030128
Set type: cellular component
Association: gene-cellular component associations from curated gene annotations
Measurement: association by literature curation

Genes (9):
AP2A1, AP2A2, AP2B1, AP2M1, AP2S1, SGIP1, SLC18A3, STON1, STON2
